Organism: Mus musculus
Source: Gene Ontology annotations
Aspect: molecular function
Evidence codes: IBA biological aspect of ancestor; IEA electronic annotation; ISO sequence orthology

Genes annotated directly (1):
- Mri1: enables, IEA; IBA; ISO

GO term: S-methyl-5-thioribose-1-phosphate isomerase activity
Catalysis of the reaction: S-methyl-5-thio-alpha-D-ribose 1-phosphate = S-methyl-5-thio-D-ribulose 1-phosphate.
Identifier: GO:0046523
Synonyms: 5-methylthioribose-1-phosphate isomerase activity
Parent terms: is a intramolecular oxidoreductase activity, interconverting aldoses and ketoses
